Organism: Homo sapiens
Source: TransmiR v3, ChIP-seq

Level 1: binding at a predicted promoter (9):
- hsa-mir-6724-1
- hsa-mir-10401
- hsa-mir-6724-4
- hsa-mir-12136
- hsa-mir-4477a
- hsa-mir-3648-1
- hsa-mir-10396b
- hsa-mir-6724-3
- hsa-mir-6724-2

Transcription factor: PLRG1 (pleiotropic regulator 1)
